Gene list: ADAMTS9-AS2
Species: Homo sapiens
Database: Enrichr library lncHUB lncRNA Co-Expression
Set type: genes whose expression correlates most with the named gene across public RNA-seq samples
Resource: https://amp.pharm.mssm.edu/lnchub/

Genes (100):
ACAD11, ADGRL4, AFF1, AGBL3, ALPK2, ANO6, ARHGAP29, ARHGAP42, ARHGEF12, ARHGEF28, ARRDC3, ASPA, BLTP1, CBX7, CC2D2A, CCDC148, CEP112, CEP120, CFLAR, CHIC1, CLK4, CREBRF, CRIM1, DIXDC1, EMCN,
ENPEP, EPB41L4A, FAM13A, FAT4, FBXL5, FBXO16, FCHO2, FLT1, FZD4, HIPK3, INSR, ITGA1, KANSL1L, KDR, KLF9, LDB2, LEPROT, LMBRD1, LNPEP, MBD5, MEF2A, MIGA1, MTR, MYO9A, MYOCOS,
NOTCH4, NPHP3-ACAD11, NRIP2, NRP1, OR2T11, OR2T35, PDK4, PJA2, PKD2, PKHD1, POLK, PREPL, PREX2, PRKAA2, PRUNE2, PTPRG, PTPRM, PURA, RBM43, RBMS2, RBMS3, RBPMS, RCBTB2, RORA, SEC14L6,
SETBP1, SHROOM4, SLC16A12, SLC3A1, SLC8A1, SNRK, STXBP4, SYNE1, TBC1D19, TLR3, TM4SF18, TMEM245, TNS1, TRPC1, TTC28, UTRN, WDFY3, ZBTB20, ZC3H6, ZNF248, ZNF33B, ZNF366, ZNF395, ZNF483, ZNF611
